# regulation of proteolysis

Organism: Drosophila melanogaster
Source: Gene Ontology annotations
Aspect: biological process
Evidence codes: IBA biological aspect of ancestor; IDA direct assay; IMP mutant phenotype; TAS traceable author statement

Any process that modulates the frequency, rate or extent of the hydrolysis of a peptide bond or bonds within a protein.

Genes annotated directly (9):
- sgg (shaggy): involved in, IDA PMID:11955435
- lncRNA:Hsromega (Heat shock RNA omega): involved in, IMP PMID:20065067
- Nedd8 (Nedd8 ubiquitin like modifier): involved in, IMP PMID:12231629; IBA
- ida (imaginal discs arrested): involved in, TAS PMID:14616073
- ago (archipelago): involved in, TAS PMID:14616073
- mira (miranda): involved in, IMP PMID:9888987
- rdx (roadkill): involved in, IMP PMID:19164706; IBA
- CG11275 (uncharacterized protein): involved in, IBA
- CG7058 (uncharacterized protein): involved in, IBA

Further genes annotated to more specific terms (30):
- hpo (hippo)
- casp (caspar)
- CG1724 (uncharacterized protein)
- STUB1 (STIP1 homology and U-box containing protein 1)
- Spn38F (Serpin 38F)
- pen-2 (presenilin enhancer)
- Spn42De (Serpin 42De)
- Spn88Ea (Serpin 88Ea)
- Spn88Eb (Serpin 88Eb)
- Spn77Ba (Serpin 77Ba)
- Spn43Aa (Serpin 43Aa)
- sel (seele)
- Spn55B (Serpin 55B)
- Sfp23F (Seminal fluid protein 23F)
- Oamb (Octopamine receptor in mushroom bodies)
- Spn42Da (Serpin 42Da)
- 7B2 (7B2)
- Sfp24Ba (Seminal fluid protein 24Ba)
- Spn28Dc (Serpin 28Dc)
- Spn27A (Serpin 27A)
- Spn42Dc (Serpin 42Dc)
- Timp (Tissue inhibitor of metalloproteases)
- hh (hedgehog)
- Acp62F (Accessory gland protein 62F)
- Spn28Da (Serpin 28Da)
- Spn42Db (Serpin 42Db)
- nec (necrotic)
- Spn28B (Serpin 28B)
- Spn42Dd (Serpin 42Dd)
- Spn28F (Serpin 28F)

Identifier: GO:0030162
Synonyms: regulation of peptidolysis
Parent terms: is a regulation of protein metabolic process
Regulates: regulates proteolysis
Child terms with annotated genes: negative regulation of proteolysis (23); positive regulation of proteolysis (5); regulation of membrane protein ectodomain proteolysis (1); regulation of peptidase activity (2); regulation of protein processing (4)
